microRNA set: response to cisplatin
Species: Homo sapiens
Database: miEAA, miRPathDB GO Biological process mature

microRNAs (2):
- hsa-miR-3664-3p
- hsa-miR-510-5p
